Organism: Danio rerio
Source: ZFIN single-gene phenotypes, by affected structure or process
Aspect: zebrafish anatomy

Genes whose perturbation gives this phenotype (7):
- arl13b (ARF like GTPase 13B): (has fewer parts of type cerebellar granule cell) nl1Tg + MO1-arl13b ZDB-PUB-200820-2
- chmp1a (charged multivesicular body protein 1A): (decreased size) WT + MO1-chmp1a ZDB-PUB-121012-1
- dab1a (DAB adaptor protein 1a): (has extra parts of type Purkinje cell) dab1a<ic3031/ic3031> (AB) ZDB-PUB-190724-9
- dag1 (dystroglycan 1): (disorganized) dag1<cl500/cl500> (AB) ZDB-PUB-110214-7
- pgap3 (post-GPI attachment to proteins phospholipase 3): (degeneration) AB + MO1-pgap3 + MO4-tp53 ZDB-PUB-200731-13
- reln (reelin): (has extra parts of type Purkinje cell) reln<nub23/nub23>; nkhspGFFDMC28CEt; nkuasgfp1aTg (AB) ZDB-PUB-190724-9; (has extra parts of type Purkinje cell) reln<nub23/nub23> (AB) ZDB-PUB-190724-9; (has extra parts of type eurydendroid cell) reln<nub23/nub23>; nkhspGFFDMC156AEt; nkuasgfp1aTg (AB) ZDB-PUB-190724-9; 2 more
- vldlr (very low density lipoprotein receptor): (has extra parts of type Purkinje cell) vldlr<ic3030/ic3030> (AB) ZDB-PUB-190724-9

Further genes annotated to more specific terms (8):
atg4da, col4a5, klf8, col4a6, atxn7, polr3b, cfdp1, znhit3

Phenotype: granular layer corpus cerebelli
Portion of tissue which is the innermost layer of the corpus cerebelli and consists of small granule cells and larger Golgi cells. The granule cell receive excitatory input from the mossy fibers, and send parallel fibers to the molecular layer where they synapse with Purkinje cell dendrites.
Identifier: ZFA:0000358
Parent terms: is a anatomical entity; is a portion of tissue; part of corpus cerebelli
Child terms with annotated genes: cerebellar granule cell (9)
